Organism: Rattus norvegicus
Source: miEAA, miRTarBase mature

microRNAs (1):
rno-miR-499-5p

microRNA set: PDCD4
